microRNA set: protein propionyltransferase activity (GO:0061920)
Species: Mus musculus
Database: miEAA, GO Annotations indirect mature

microRNAs (8):
- mmu-miR-20a-5p
- mmu-miR-344e-3p
- mmu-miR-17-5p
- mmu-miR-410-3p
- mmu-miR-26a-5p
- mmu-miR-590-3p
- mmu-miR-344d-3p
- mmu-miR-132-3p
